# congenital myopathy 10A

Organism: Danio rerio
Source: Alliance of Genome Resources disease annotations
Evidence codes: IEA electronic annotation

A congenital myopathy characterized by proximal and generalized muscle weakness, respiratory difficulties, joint contractures, and scoliosis that has material basis in homozygous or compound heterozygous mutation in MEGF10 on chromosome 5q23.2.

Associated genes (1):
- megf10 (multiple EGF-like-domains 10): implicated via orthology, IEA based on MEGF10 (Hsa)

Identifier: DOID:0111333
Synonyms: CMYO10A; CMYP10A; congenital myopathy 10A, severe variant; early-onset myopathy-areflexia-respiratory distress-dysphagia syndrome; EMARDD; MEGF10-related myopathy
Parent terms: is a autosomal recessive disease; is a congenital myopathy; is a Deglutition Disorders; is a Respiration Disorders; is a Abnormal Reflexes
